# normal transcription during iron starvation

Organism: Schizosaccharomyces pombe
Source: PomBase single-locus phenotype annotations

A cellular process phenotype observed in the vegetative growth phase of the life cycle in which transcription occurs to a normal (i.e. indistinguishable from wild type) extent when the cell is subject to iron ion starvation. All genes, or a specific subset of genes, may be measured.

Genes whose perturbation gives this phenotype (1):
- php5 (CCAAT-binding factor complex histone fold subunit Php5): php5delta (deletion, transcript expression level) PMID:18223116

Identifier: FYPO:0001856
Synonyms: normal transcription during iron depletion; normal transcription during iron deprivation; normal transcription during iron ion starvation; normal transcription during iron starvation during vegetative growth
Parent terms: is a normal transcription during vegetative growth
